# Sezary's disease

Organism: Danio rerio
Source: Alliance of Genome Resources disease annotations
Evidence codes: IEA electronic annotation

A form of cutaneous T-cell lymphoma manifested by generalized exfoliative ERYTHRODERMA; PRURITUS; peripheral lymphadenopathy, and abnormal hyperchromatic mononuclear (cerebriform) cells in the skin, LYMPH NODES, and peripheral blood (Sezary cells).

Associated genes (1):
- stat4 (signal transducer and activator of transcription 4): marker via orthology, IEA based on STAT4 (Hsa)

Identifier: DOID:8541
Synonyms: Sezary's lymphoma; Sezary disease; Sezary erythroderma; Sezary Lymphoma; Sezary syndrome
Parent terms: is a primary cutaneous T-cell non-Hodgkin lymphoma
